Set: GOBP_REGULATION_OF_ENDOCYTIC_RECYCLING
Species: Mus musculus
Database: MSigDB 2026.2.Mm, GO biological process
Description: regulation of endocytic recycling
Exact source: GO:2001135

Members (25):
Actn2, Akap5, Aldh7a1, Arhgap1, Arhgap44, Arhgap8, Atp9a, Commd1, Dnajc13, Ehd1, Ehd2, Eipr1, Gripap1, Inpp5f, Mtmr4, Ndrg4, Pla2g3, Pla2g4e, Popdc1, Rab11a, Rab11b, Rab11fip3, Sh3tc2, Sorl1, Zdhhc2
